Organism: Sus scrofa
Source: Gene Ontology annotations
Aspect: biological process
Evidence codes: IBA biological aspect of ancestor; IEA electronic annotation

Genes annotated directly (3):
- ARPC1A (actin related protein 2/3 complex subunit 1A): involved in, IBA
- ROCK1 (Rho associated coiled-coil containing protein kinase 1): involved in, IBA
- LLGL2 (LLGL scribble cell polarity complex component 2): involved in, IBA

Genes annotated directly: involved in, IEA (7):
ARF6, EPB41, EPB41L1, EPB41L2, EPB41L3, KCNC3, MISP

Further genes annotated to more specific terms (9):
- VIL1 (villin 1)
- IQGAP1 (IQ motif containing GTPase activating protein 1)
- RTKN (rhotekin)
- IQGAP3 (IQ motif containing GTPase activating protein 3)
- ACTR3 (actin related protein 3)
- EZR (ezrin)
- RACGAP1 (Rac GTPase activating protein 1)
- ARPC2 (actin related protein 2/3 complex subunit 2)
- IQGAP2 (IQ motif containing GTPase activating protein 2)

GO term: cortical actin cytoskeleton organization
A process that is carried out at the cellular level which results in the assembly, arrangement of constituent parts, or disassembly of actin-based cytoskeletal structures in the cell cortex, i.e. just beneath the plasma membrane.
Identifier: GO:0030866
Synonyms: actin cortex stabilization; cortical actin cytoskeleton organisation; cortical actin cytoskeleton stabilization
Parent terms: is a actin cytoskeleton organization; is a cortical cytoskeleton organization
Child terms with annotated genes: actin cortical patch organization (2); actomyosin contractile ring organization (5); terminal web assembly (2)
